Phenotype: distended Reissner membrane
Species: Mus musculus
Database: Mouse Genome Informatics, Mammalian Phenotype annotations of single-gene genotypes
Description: an increase in the volume of endolymphatic fluid that results in distortion of the vestibular membrane
Identifier: MP:0006025
Synonyms: distended Reissner's membrane
Parent terms: is a abnormal Reissner membrane morphology

Genes whose perturbation gives this phenotype (4):
- Kcnj10 (potassium inwardly-rectifying channel, subfamily J, member 10): Kcnj10<tm1Lst>/Kcnj10<tm1Lst> PMID:12618319
- Phex (phosphate regulating endopeptidase homolog, X-linked): Phex<Hyp-Duk>/Y PMID:18289812
- Pou3f4 (POU domain, class 3, transcription factor 4): Pou3f4<tm1Cren>/Y PMID:10407036
- Slc26a4 (solute carrier family 26, member 4): Slc26a4<tm1Egr>/Slc26a4<tm1Egr> PMID:11152663; Slc26a4<tm1Egr>/Slc26a4<tm1Egr> PMID:15320950; Slc26a4<pdsm>/Slc26a4<pdsm>
